# metallopeptidase activity

Organism: Canis lupus familiaris
Source: Gene Ontology annotations
Aspect: molecular function
Evidence codes: IBA biological aspect of ancestor; IEA electronic annotation

Catalysis of the hydrolysis of peptide bonds by a mechanism in which water acts as a nucleophile, one or two metal ions hold the water molecule in place, and charged amino acid side chains are ligands for the metal ions.

Genes annotated directly (2):
- ACE2 (angiotensin converting enzyme 2): enables, IEA; IBA
- ACE (angiotensin I converting enzyme): enables, IEA; IBA

Genes annotated directly: enables, IEA (111):
- FUNDC2 (FUN14 domain containing 2)
- ADAM18 (ADAM metallopeptidase domain 18)
- LOC607729 (A disintegrin and metallopeptidase domain 3-like)
- ADAMTS18 (ADAM metallopeptidase with thrombospondin type 1 motif 18)
- MMP27 (matrix metallopeptidase 27)
- DPP3 (dipeptidyl peptidase 3)
- ERAP1 (endoplasmic reticulum aminopeptidase 1)
- KEL (Kell metallo-endopeptidase)
- ADAMTS3 (ADAM metallopeptidase with thrombospondin type 1 motif 3)
- MMP8 (matrix metallopeptidase 8)
- ADAMTS7 (ADAM metallopeptidase with thrombospondin type 1 motif 7)
- ECE2 (endothelin converting enzyme 2)
- ADAMTS17 (ADAM metallopeptidase with thrombospondin type 1 motif 17)
- MMP19 (matrix metallopeptidase 19)
- ADAMTS13 (ADAM metallopeptidase with thrombospondin type 1 motif 13)
- MMP15 (matrix metallopeptidase 15)
- ADAMTS19 (ADAM metallopeptidase with thrombospondin type 1 motif 19)
- MMP11 (matrix metallopeptidase 11)
- ADAM12 (ADAM metallopeptidase domain 12)
- LOC610150 (lys-63-specific deubiquitinase BRCC36-like)
- ADAM1A (ADAM metallopeptidase domain 1A)
- ADAM7 (ADAM metallopeptidase domain 7)
- LNPEP (leucyl and cystinyl aminopeptidase)
- ADAM8 (ADAM metallopeptidase domain 8)
- ECE1 (endothelin converting enzyme 1)
- ADAM20 (ADAM metallopeptidase domain 20)
- AMZ2 (archaelysin family metallopeptidase 2)
- ADAM9 (ADAM metallopeptidase domain 9)
- MMP14 (matrix metallopeptidase 14)
- RNPEPL1 (arginyl aminopeptidase like 1)
- ADAM15 (ADAM metallopeptidase domain 15)
- PAPPA2 (pappalysin 2)
- ANPEP (alanyl aminopeptidase, membrane)
- AMZ1 (archaelysin family metallopeptidase 1)
- ECEL1 (endothelin converting enzyme like 1)
- MMP25 (matrix metallopeptidase 25)
- LOC119869018 (disintegrin and metalloproteinase domain-containing protein 29-like)
- MMP9 (matrix metallopeptidase 9)
- MMP23 (matrix metallopeptidase 23)
- ADAMTS5 (ADAM metallopeptidase with thrombospondin type 1 motif 5)
- A0A8I3S664
- MMP26 (matrix metallopeptidase 26)
- TRHDE (thyrotropin releasing hormone degrading enzyme)
- ADAMTS6 (ADAM metallopeptidase with thrombospondin type 1 motif 6)
- ADAM2 (ADAM metallopeptidase domain 2)
- AFG3L2 (AFG3 like matrix AAA peptidase subunit 2)
- ADAMTS1 (ADAM metallopeptidase with thrombospondin type 1 motif 1)
- ADAMTS16 (ADAM metallopeptidase with thrombospondin type 1 motif 16)
- ADAM10 (ADAM metallopeptidase domain 10)
- ADAMDEC1 (ADAM like decysin 1)
- ADAMTS2 (ADAM metallopeptidase with thrombospondin type 1 motif 2)
- COPS5 (COP9 signalosome subunit 5)
- A0A8I3N5M8
- MMP1 (matrix metallopeptidase 1)
- ZMPSTE24 (zinc metallopeptidase STE24)
- MEP1B (meprin A subunit beta)
- MMP13 (matrix metallopeptidase 13)
- ADAM23 (ADAM metallopeptidase domain 23)
- ADAMTS12 (ADAM metallopeptidase with thrombospondin type 1 motif 12)
- NPEPPS (aminopeptidase puromycin sensitive)
- MMP17 (matrix metallopeptidase 17)
- PHEX (phosphate regulating endopeptidase X-linked)
- MEP1A (meprin A subunit alpha)
- ADAM21 (ADAM metallopeptidase domain 21)
- ADAMTS10 (ADAM metallopeptidase with thrombospondin type 1 motif 10)
- ADAM11 (ADAM metallopeptidase domain 11)
- MME (membrane metalloendopeptidase)
- ADAMTS15 (ADAM metallopeptidase with thrombospondin type 1 motif 15)
- ADAM22 (ADAM metallopeptidase domain 22)
- MMP7 (matrix metallopeptidase 7)
- MMP21 (matrix metallopeptidase 21)
- LOC119876498 (disintegrin and metalloproteinase domain-containing protein 21-like)
- MIPEP (mitochondrial intermediate peptidase)
- ADAMTS14 (ADAM metallopeptidase with thrombospondin type 1 motif 14)
- THOP1 (thimet oligopeptidase 1)
- ADAM28 (ADAM metallopeptidase domain 28)
- TLL1 (tolloid like 1)
- ADAM19 (ADAM metallopeptidase domain 19)
- MMEL1 (membrane metalloendopeptidase like 1)
- MMP3 (matrix metallopeptidase 3 (stromelysin 1, progelatinase))
- ENPEP (glutamyl aminopeptidase)
- ADAMTS9 (ADAM metallopeptidase with thrombospondin type 1 motif 9)
- MMP24 (matrix metallopeptidase 24)
- MMP16 (matrix metallopeptidase 16)
- AOPEP (aminopeptidase O (putative))
- MMP20 (matrix metallopeptidase 20)
- LOC486076 (disintegrin and metalloproteinase domain-containing protein 20)
- A0A8I3NGL4
- A0A8I3QCN3
- A0A8I3S364
- MMP2 (matrix metallopeptidase 2)
- LOC482849
- RNPEP (arginyl aminopeptidase)
- ADAMTS8 (ADAM metallopeptidase with thrombospondin type 1 motif 8)
- LVRN (laeverin)
- BMP1 (bone morphogenetic protein 1)
- MMP12 (matrix metallopeptidase 12)
- LOC119872887 (disintegrin and metalloproteinase domain-containing protein 20-like)
- TLL2 (tolloid like 2)
- ADAMTS4 (ADAM metallopeptidase with thrombospondin type 1 motif 4)
- ADAM29 (ADAM metallopeptidase domain 29)
- MMP28 (matrix metallopeptidase 28)
- ADAM17 (ADAM metallopeptidase domain 17)
- PAPPA (pappalysin 1)
- ADAM33 (ADAM metallopeptidase domain 33)
- ADAMTS20 (ADAM metallopeptidase with thrombospondin type 1 motif 20)
- LOC119877581 (disintegrin and metalloproteinase domain-containing protein 1a-like)
- LTA4H (leukotriene A4 hydrolase)
- LOC475575 (A disintegrin and metallopeptidase domain 3-like)
- NLN (neurolysin)
- ASTL (astacin like metalloendopeptidase)

Further genes annotated to more specific terms (71):
- ADAMTSL4 (ADAMTS like 4)
- ADAMTSL5 (ADAMTS like 5)
- AGBL1 (AGBL carboxypeptidase 1)
- AGBL2 (AGBL carboxypeptidase 2)
- AGBL3 (AGBL carboxypeptidase 3)
- AGBL5 (AGBL carboxypeptidase 5)
- AGTPBP1 (ATP/GTP binding carboxypeptidase 1)
- ATP23 (ATP23 metallopeptidase and ATP synthase assembly factor homolog)
- BEND5
- CIROP (ciliated left-right organizer metallopeptidase)
- CNDP1 (carnosine dipeptidase 1)
- CNDP2 (carnosine dipeptidase 2)
- CPA1 (carboxypeptidase A1)
- CPA2 (carboxypeptidase A2)
- CPA3 (carboxypeptidase A3)
- CPA4 (carboxypeptidase A4)
- CPA5 (carboxypeptidase A5)
- CPA6 (carboxypeptidase A6)
- CPB1 (carboxypeptidase B1)
- CPB2 (carboxypeptidase B2)
- CPD (carboxypeptidase D)
- CPE (carboxypeptidase E)
- CPM (carboxypeptidase M)
- CPN1 (carboxypeptidase N subunit 1)
- CPO (carboxypeptidase O)
- CPQ (carboxypeptidase Q)
- CPXM1 (carboxypeptidase X, M14 family member 1)
- CPXM2 (carboxypeptidase X, M14 family member 2)
- CPZ (carboxypeptidase Z)
- DNPEP (aspartyl aminopeptidase)
- DPEP1 (dipeptidase 1)
- DPEP2 (dipeptidase 2)
- EIF3F (eukaryotic translation initiation factor 3 subunit F)
- EIF3H (eukaryotic translation initiation factor 3 subunit H)
- ERMP1 (endoplasmic reticulum metallopeptidase 1)
- FOLH1B (folate hydrolase 1B)
- IDE (insulin degrading enzyme)
- LAP3 (leucine aminopeptidase 3)
- LMLN (leishmanolysin like peptidase)
- MATCAP1 (microtubule associated tyrosine carboxypeptidase 1)
- MBTPS2 (membrane bound transcription factor peptidase, site 2)
- METAP1 (methionyl aminopeptidase 1)
- METAP1D (methionyl aminopeptidase type 1D, mitochondrial)
- METAP2 (methionyl aminopeptidase 2)
- MPND (MPN domain containing)
- NAALAD2 (N-acetylated alpha-linked acidic dipeptidase 2)
- NRDC (nardilysin convertase)
- NUDT16 (nudix hydrolase 16)
- OMA1 (OMA1 zinc metallopeptidase)
- PAPLN (papilin, proteoglycan like sulfated glycoprotein)
- PEPD (peptidase D)
- PITRM1 (pitrilysin metallopeptidase 1)
- PMPCA (peptidase, mitochondrial processing subunit alpha)
- PMPCB (peptidase, mitochondrial processing subunit beta)
- PRCP (prolylcarboxypeptidase)
- PSMD14 (proteasome 26S subunit, non-ATPase 14)
- RCE1 (Ras converting CAAX endopeptidase 1)
- SPG7 (SPG7 matrix AAA peptidase subunit, paraplegin)
- SPRTN (SprT-like N-terminal domain)
- STAMBP (STAM binding protein)
- STAMBPL1 (STAM binding protein like 1)
- THSD4 (thrombospondin type 1 domain containing 4)
- TRABD2A (TraB domain containing 2A)
- TRABD2B (TraB domain containing 2B)
- UQCRC2 (ubiquinol-cytochrome c reductase core protein 2)
- VASH1 (vasohibin 1)
- XPNPEP1 (X-prolyl aminopeptidase 1)
- XPNPEP2 (X-prolyl aminopeptidase 2)
- XPNPEP3 (X-prolyl aminopeptidase 3)
- YBEY (ybeY metalloendoribonuclease)
- YME1L1 (YME1 like 1 ATPase)

Identifier: GO:0008237
Parent terms: is a peptidase activity
Child terms with annotated genes: metalloendopeptidase activity (117); metalloexopeptidase activity (59); metal-dependent deubiquitinase activity (9)
